# glycerol-3-phosphate metabolic process

Organism: Drosophila melanogaster
Source: Gene Ontology annotations
Aspect: biological process
Evidence codes: IBA biological aspect of ancestor; IDA direct assay; IEA electronic annotation; ISS sequence or structural similarity

The chemical reactions and pathways involving glycerol-3-phosphate, a phosphoric monoester of glycerol.

Genes annotated directly (4):
- Gpo2 (Glycerophosphate oxidase 2): involved in, IEA; ISS; IBA
- Gpdh1 (Glycerol-3-phosphate dehydrogenase 1): involved in, IDA PMID:4204332; IEA; IBA
- Gk1 (Glycerol kinase 1): involved in, IEA
- Gk2 (Glycerol kinase 2): involved in, IEA

Genes annotated directly: involved in, IEA; IBA (4):
Gpdh3 Gpdh2 Gpo1 Gpo3

Further genes annotated to more specific terms (1):
CG1271

Identifier: GO:0006072
Synonyms: glycerol-3-phosphate metabolism
Parent terms: is a alditol phosphate metabolic process
Child terms with annotated genes: glycerol-3-phosphate biosynthetic process (4); glycerol-3-phosphate catabolic process (3)
